Organism: Homo sapiens
Source: ChEA3 tissue library, prostate
Content: genes co-expressed with the factor in samples of this tissue

Co-expressed genes (300):
SEMA4B, TJP2, MED15, TICAM1, GPRC5A, PROSER2, CLCF1, AMOTL2, SMAD3, RAB11FIP5, LAMB3, TNIP1, DTX2, FOXE1, CMIP, TNFRSF1A, SDC1, INF2, ELK3, PPP1R18, DUSP5, RUSC2, TRIP10, RELA, NIBAN2,
DEDD2, ZNF574, ZYX, FHL2, SMURF1, CHST15, FSTL3, UPP1, TUBB6, SHB, GSK3A, SPRED2, HAS3, PLCD3, BCL9L, MISP, LPCAT4, ELF4, TGFA, IER3, CAVIN1, NXN, HMGA1, MDFI, RHBDF2,
EPHA2, ITPR3, TRIP6, NR1D1, ARHGAP27, PXN, PPP4R1, EZR, CAPN2, MAPK7, ADGRF4, RELB, SCAF4, ADAM8, AKIRIN2, EPHX3, TACSTD2, SHC1, SLC75A1, KLF5, SSH1, ANXA1, SLC20A2, IER5, ICAM1,
CRIM1, BCL3, SMOX, DUOXA1, PLEKHM1, TGM2, NCEH1, ETS2, LDLR, ETS1, OSMR, EHD4, ZNF185, TNFAIP1, LRRC8A, TAP2, TPCN1, TTC9, SLC16A5, SGPP2, SH2D5, SERTAD2, MST1R, SQOR, N4BP1,
TMEM184B, TPBG, FGD6, DAPP1, MSLN, PML, MALL, NFKBIE, SCEL, PPRC1, RARA, DHRS9, IFFO2, ANXA3, ZDHHC8, BTG4, PIM1, PTPRH, NFKB2, ARHGEF1, HGS, SRC, ARSJ, VGLL1, NCCRP1,
CBLC, PI4KAP2, CMTM3, TFE3, NTN4, GNA15, REXO1, CLDN1, OAF, CNN2, KRT17P1, MAP3K9, ITGA3, SERPINB1, SFN, MINK1, UBASH3B, PTPN12, TAPBP, RBMS2, RP11-314N13.10, ZSWIM6, GJB4, ACTN4, MYOF,
RAB34, FBXL12, DPP9, LRP10, PATL1, TESK1, NPC1, CDC42EP1, NT5E, EHD2, KRT17P2, JOSD1, GJB3, CDCP1, TMEM63B, IRAK2, S100A16, LY6K, ATXN2L, C8orf58, GTF2IRD1, PFKP, MAFG, PHLDA1, SH3PXD2B,
SWAP70, SRF, UGCG, WFDC2, ALS2CL, SPNS2, LAMC2, SH3RF2, ZNF219, KRTAP2-3, SDCBP2, C19orf33, TIPARP, GPC1, PRSS22, PFKFB3, MGLL, CEACAM5, LYN, DUOX2, PVR, PRKD2, AIFM2, HRH1, MXD1,
SNX9, CEBPB, RHCG, LGALS3, FA2H, NECTIN1, B3GNT3, SQSTM1, ITGB1P1, TGM1, MICALL1, KIFC3, CHRNB1, CLPTM1, KIRREL1, RNASE7, RHOG, KPNA7, EPS8L1, HIC2, CD40, TRIM47, PALM2AKAP2, RARG, GPAT3,
RP11-443P15.2, MET, AC007325.2, B4GALNT3, TMEM256-PLSCR3, EFHD2, DBNDD2, KRT23, STK24, TEAD3, ANKRD33B, SIK3, MYH9, CEACAM1, DUSP7, SYDE1, KLK10, C11orf68, ADAMTSL5, CSNK1E, GRHL3, CXCL17, CCDC120, C11orf91, USB1,
TEAD1, HBEGF, UBC, MRTFA, CDH3, IFNGR2, CEACAM6, S100A10, MELTF, GALNT5, MEAK7, TRNP1, VSIR, STK17A, TMBIM1, WDR1, NECTIN2, PPP1R15A, SLC2A1, TIAM1, PITPNM2, ATP2B4, LIMA1, MED25, DSE,
TNFAIP3, OSBPL3, ABCC10, TPM4, MVP, GIPC1, IL4R, TNIP2, TOR4A, TBC1D22B, IFNAR2, KIRREL2, BAIAP2L1, FOXQ1, KRT19, FLII, SAMD4B, BMP1, BNC1, ARHGAP23, CCDC97, PDLIM2, SORBS3, PGLYRP3, PITPNM3

Transcription factor: PPARD (peroxisome proliferator activated receptor delta)
